Organism: Mus musculus
Source: Alliance of Genome Resources curated wild-type expression
Aspect: anatomical structure

Genes expressed here (101):
- Abca5 (ATP-binding cassette, sub-family A member 5): (TS22, RNA in situ) PMID:34321999
- Ackr3 (atypical chemokine receptor 3): (TS20, RNA in situ) PMID:20681075
- Adamts1 (ADAM metallopeptidase with thrombospondin type 1 motif 1): (TS22, RNA in situ) PMID:34321999
- Arg2 (arginase type II): (TS22, RNA in situ) PMID:34321999
- Asb4 (ankyrin repeat and SOCS box-containing 4): (TS22, RNA in situ) PMID:34321999
- Axin2 (axin 2): (TS22, RNA in situ) PMID:34321999; (TS20, RNA in situ) PMID:18448089
- Bmp4 (bone morphogenetic protein 4): (TS22, RNA in situ) PMID:34321999; (TS20, RNA in situ) PMID:22923088
- Bmp7 (bone morphogenetic protein 7): (TS20, RNA in situ) PMID:22923088
- Cacna2d3 (calcium channel, voltage-dependent, alpha2/delta subunit 3): (TS22, RNA in situ) PMID:34321999
- Calb2 (calbindin 2): (TS21, immunohistochemistry) PMID:21368052; (TS21, immunohistochemistry) PMID:22421355
- Ccdc80 (coiled-coil domain containing 80): (TS22, RNA in situ) PMID:34321999
- Cdh4 (cadherin 4): (TS22, RNA in situ) PMID:34321999
- Clu (clusterin): (TS22, RNA in situ) PMID:34321999
- Cpt1a (carnitine palmitoyltransferase 1a, liver): (TS22, RNA in situ) PMID:34321999
- Cux2 (cut-like homeobox 2): (TS19, RNA in situ) PMID:22923088
- Cxcr4 (C-X-C motif chemokine receptor 4): (TS20, RNA in situ) PMID:22421355
- Dkk3 (dickkopf WNT signaling pathway inhibitor 3): (TS22, RNA in situ) PMID:30635555; (TS22, RNA in situ) PMID:34321999; 2 more
- Dmrta2 (doublesex and mab-3 related transcription factor like family A2): (TS17, RNA in situ) PMID:22923088; (TS20, RNA in situ) PMID:22923088
- Ebf1 (early B cell factor 1): (TS20, RNA in situ) PMID:22421355; (TS23, RNA in situ) PMID:22421355
- Ebf2 (early B cell factor 2): (TS21, RNA in situ) PMID:22421355; (TS17, RNA in situ) PMID:22421355; 2 more
- Ebf3 (early B cell factor 3): (TS23, RNA in situ) PMID:22421355; (TS20, RNA in situ) PMID:22421355
- Ext1 (exostosin glycosyltransferase 1): (TS22, RNA in situ) PMID:34321999
- Ezr (ezrin): (TS22, RNA in situ) PMID:34321999
- Fgfr2 (fibroblast growth factor receptor 2): (TS21, RNA in situ) PMID:22987770; (TS23, RNA in situ) PMID:22987770; 1 more
- Fstl1 (follistatin-like 1): (TS22, RNA in situ) PMID:19595790
- Fzd1 (frizzled class receptor 1): (TS20, RNA in situ) PMID:17582687
- Fzd10 (frizzled class receptor 10): (TS22, RNA in situ) PMID:19056517; (TS22, RNA in situ) PMID:34321999; 4 more
- Fzd2 (frizzled class receptor 2): (TS20, RNA in situ) PMID:17582687
- Fzd3 (frizzled class receptor 3): (TS19, RNA in situ) PMID:35831952; (TS19, RNA in situ) PMID:18364260
- Fzd5 (frizzled class receptor 5): (TS19, RNA in situ) PMID:35831952
- Fzd6 (frizzled class receptor 6): (TS19, RNA in situ) PMID:35831952
- Fzd7 (frizzled class receptor 7): (TS20, RNA in situ) PMID:17582687
- Fzd8 (frizzled class receptor 8): (TS19, RNA in situ) PMID:35831952
- Fzd9 (frizzled class receptor 9): (TS19, RNA in situ) PMID:35831952; (TS19, RNA in situ) PMID:18364260
- Galnt14 (polypeptide N-acetylgalactosaminyltransferase 14): (TS22, RNA in situ) PMID:34321999
- Gm16701 (predicted gene, 16701): (TS21, RNA in situ) PMID:33760820; (TS23, RNA in situ) PMID:33760820
- Hbq1a (hemoglobin, theta 1A): (TS22, RNA in situ) PMID:34321999
- Htra1 (HtrA serine peptidase 1): (TS22, RNA in situ) PMID:34321999
- Id3 (inhibitor of DNA binding 3): (TS22, RNA in situ) PMID:34321999
- Jam3 (junction adhesion molecule 3): (TS22, RNA in situ) PMID:34321999
- Klhl13 (kelch-like 13): (TS22, RNA in situ) PMID:34321999
- Lhx1 (LIM homeobox protein 1): (TS19, RNA in situ) PMID:23307637; (TS20, RNA in situ) PMID:23307637
- Lhx2 (LIM homeobox protein 2): (TS18, RNA in situ) PMID:23307637; (TS17, immunohistochemistry) PMID:20498066
- Lhx5 (LIM homeobox protein 5): (TS19, RNA in situ) PMID:23307637
- Lifr (LIF receptor alpha): (TS22, RNA in situ) PMID:34321999
- Lmo2 (LIM domain only 2): (TS22, RNA in situ) PMID:34321999
- Lmx1a (LIM homeobox transcription factor 1 alpha): (TS17, immunohistochemistry) PMID:20498066; (TS20, RNA in situ) PMID:22923088
- Mcidas (multiciliate differentiation and DNA synthesis associated cell cycle protein): (TS20, immunohistochemistry) PMID:21543332; (TS20, RNA in situ) PMID:21543332
- Mgst1 (microsomal glutathione S-transferase 1): (TS22, RNA in situ) PMID:34321999
- Mki67 (antigen identified by monoclonal antibody Ki 67): (TS20, immunohistochemistry) PMID:23307637
- Mlc1 (megalencephalic leukoencephalopathy with subcortical cysts 1 homolog (human)): (TS22, RNA in situ) PMID:34321999
- Nr4a2 (nuclear receptor subfamily 4, group A, member 2): (TS20, RNA in situ) PMID:22923088
- Ntn1 (netrin 1): (TS22, RNA in situ) PMID:34321999
- Otx2 (orthodenticle homeobox 2): (TS22, immunohistochemistry) PMID:12764040; (TS22, RNA in situ) PMID:34321999
- Pcsk6 (proprotein convertase subtilisin/kexin type 6): (TS22, RNA in situ) PMID:34321999
- Pgcka1 (PDCD10 and GCKIII kinases associated 1): (TS22, RNA in situ) PMID:34321999
- Plag1 (pleiomorphic adenoma gene 1): (TS20, RNA in situ) PMID:16193498
- Plagl2 (pleiomorphic adenoma gene-like 2): (TS20, RNA in situ) PMID:16193498
- Plxdc2 (plexin domain containing 2): (TS19, knock-in reporter) PMID:17280871; (TS17, RNA in situ) PMID:17280871; 1 more
- Plxnc1 (plexin C1): (TS22, RNA in situ) PMID:34321999
- Reln (reelin): (TS23, immunohistochemistry) PMID:30861578; (TS20, RNA in situ) PMID:22421355; 2 more
- Robo1 (roundabout guidance receptor 1): (TS21, immunohistochemistry) PMID:19366869
- Robo2 (roundabout guidance receptor 2): (TS21, immunohistochemistry) PMID:19366869
- Robo3 (roundabout guidance receptor 3): (TS21, immunohistochemistry) PMID:19366869
- Rspo1 (R-spondin 1): (TS20, RNA in situ) PMID:22923088; (TS20, RNA in situ) PMID:37651925; 4 more
- Rspo2 (R-spondin 2): (TS20, RNA in situ) PMID:22923088; (TS20, RNA in situ) PMID:37651925; 2 more
- Rspo3 (R-spondin 3): (TS20, RNA in situ) PMID:22923088; (TS20, RNA in situ) PMID:37651925; 1 more
- Sel1l3 (sel-1 suppressor of lin-12-like 3 (C. elegans)): (TS22, RNA in situ) PMID:34321999
- Slc17a6 (solute carrier family 17 (sodium-dependent inorganic phosphate cotransporter), member 6): (TS19, RNA in situ) PMID:17651422; (TS21, RNA in situ) PMID:17651422
- Slc17a7 (solute carrier family 17 (sodium-dependent inorganic phosphate cotransporter), member 7): (TS19, RNA in situ) PMID:17651422
- Sned1 (sushi, nidogen and EGF-like domains 1): (TS22, RNA in situ) PMID:34321999
- Sulf1 (sulfatase 1): (TS22, RNA in situ) PMID:34321999
- Sulf2 (sulfatase 2): (TS22, RNA in situ) PMID:34321999
- Tbr1 (T-box brain transcription factor 1): (TS20, immunohistochemistry) PMID:23307637
- Tgfbr3 (transforming growth factor, beta receptor III): (TS22, RNA in situ) PMID:34321999
- Tmem108 (transmembrane protein 108): (TS22, RNA in situ) PMID:34321999
- Tmem132c (transmembrane protein 132C): (TS22, RNA in situ) PMID:34321999
- Tmem47 (transmembrane protein 47): (TS22, RNA in situ) PMID:34321999
- Tpbg (trophoblast glycoprotein): (TS22, RNA in situ) PMID:34321999
- Trp73 (transformation related protein 73): (TS23, immunohistochemistry) PMID:30861578; (TS21, RNA in situ) PMID:21368052; 5 more
- Tubb3 (tubulin, beta 3 class III): (TS20, immunohistochemistry) PMID:21368052
- Wif1 (Wnt inhibitory factor 1): (TS24, RNA in situ) PMID:18586116; (TS22, RNA in situ) PMID:18586116
- Wls (wntless WNT ligand secretion mediator): (TS22, RNA in situ) PMID:34321999
- Wnt11 (WNT family member 11): (TS19, RNA in situ) PMID:35831952
- Wnt16 (WNT family member 16): (TS19, RNA in situ) PMID:35831952
- Wnt2b (wingless-type MMTV integration siteWNT): (TS19, RNA in situ) PMID:18364260; (TS20, RNA in situ) PMID:19036983; 5 more
- Wnt3 (WNT family member 3): (TS19, RNA in situ) PMID:35831952
- Wnt3a (WNT family member 3A): (TS22, RNA in situ) PMID:34321999; (TS19, RNA in situ) PMID:35831952; 9 more
- Wnt4 (WNT family member 4): (TS19, RNA in situ) PMID:35831952; (TS19, RNA in situ) PMID:18364260
- Wnt5a (WNT family member 5A): (TS22, RNA in situ) PMID:34321999; (TS19, RNA in situ) PMID:35831952; 1 more
- Wnt5b (WNT family member 5B): (TS19, RNA in situ) PMID:35831952
- Wnt7a (WNT family member 7A): (TS22, RNA in situ) PMID:34321999; (TS19, RNA in situ) PMID:35831952
- Wnt7b (WNT family member 7B): (TS22, RNA in situ) PMID:34321999; (TS20, RNA in situ) PMID:19036983; 1 more
- Wnt8a (WNT family member 8A): (TS19, RNA in situ) PMID:35831952
- Wnt8b (WNT family member 8B): (TS22, RNA in situ) PMID:30635555; (TS22, RNA in situ) PMID:34321999; 8 more
- Wnt9a (WNT family member 9A): (TS19, RNA in situ) PMID:35831952
- Wnt9b (WNT family member 9B): (TS19, RNA in situ) PMID:35831952
- Zic1 (zinc finger protein of the cerebellum 1): (TS20, RNA in situ) PMID:31351040; (TS22, RNA in situ) PMID:34321999
- Zic2 (zinc finger protein of the cerebellum 2): (TS20, RNA in situ) PMID:23307637; (TS22, RNA in situ) PMID:34321999
- Zic3 (zinc finger protein of the cerebellum 3): (TS20, RNA in situ) PMID:31351040
- Zic4 (zinc finger protein of the cerebellum 4): (TS20, RNA in situ) PMID:31351040

Structure: cortical hem
Identifier: EMAPA:38142
Parent terms: part of telencephalon
